LCTL (Homo sapiens): relations recorded in curated interaction databases

LCTL interacts with ACTA1 (IntAct) [PMID 26184334]; ATP2A3 (BioGRID) [PMID 33961781]; ATXN2 (IntAct) [PMID 26184334]; ATXN2L (IntAct) [PMID 26184334]; BTN2A2 (BioGRID) [PMID 33961781]; CYP2S1 (BioGRID) [PMID 33961781]; DCP1B (IntAct) [PMID 26184334]; DDX6 (IntAct) [PMID 26184334]; DHRS7 (BioGRID) [PMID 33961781]; DIPK1A (BioGRID) [PMID 33961781]; EDC3 (IntAct) [PMID 26184334]; EIF4ENIF1 (IntAct) [PMID 26184334]; FXR2 (IntAct) [PMID 26184334]; G3BP2 (IntAct) [PMID 26184334]; GHITM (BioGRID) [PMID 33961781]; GPRC5C (BioGRID) [PMID 33961781]; HOOK3 (BioGRID) [PMID 33961781]; ITGA8 (BioGRID) [PMID 33961781]; LEMD3 (BioGRID) [PMID 33961781]; LGALS1 (BioGRID) [PMID 33961781]; LSM12 (IntAct) [PMID 26184334]; LSM14A (IntAct) [PMID 26184334]; MCRIP1 (IntAct) [PMID 26184334]; MCRIP2 (IntAct) [PMID 26184334]; MYH4 (IntAct) [PMID 26184334].
LCTL interacts with NETO2 (BioGRID) [PMID 33961781]; NUFIP2 (IntAct) [PMID 26184334]; NUS1 (BioGRID) [PMID 33961781]; OCLN (BioGRID) [PMID 33961781]; PABPC1 (IntAct) [PMID 26184334]; PABPC3 (IntAct) [PMID 26184334]; PABPC4 (IntAct) [PMID 26184334]; PATL1 (IntAct) [PMID 26184334]; PSMD14 (BioGRID) [PMID 30745168]; RPL29 (IntAct) [PMID 26184334]; SC5D (BioGRID) [PMID 33961781]; SFPQ (IntAct) [PMID 26184334]; SFXN5 (BioGRID) [PMID 33961781]; SLC25A46 (BioGRID) [PMID 33961781]; SNRPD3 (IntAct) [PMID 26184334]; ST3GAL2 (BioGRID) [PMID 33961781]; STEAP3 (BioGRID) [PMID 33961781]; SUSD5 (BioGRID) [PMID 33961781]; THEM6 (BioGRID) [PMID 33961781]; USP22 (BioGRID) [PMID 33961781]; YBX1 (IntAct) [PMID 26184334]; ZDHHC17 (BioGRID) [PMID 33961781]; ZFP36L2 (BioGRID) [PMID 29449217].